AT5G08520 binding targets
Arabidopsis thaliana, Plant Cistrome DAP-seq (O'Malley et al. 2016)

Family: MYBrelated
Product: Duplicated homeodomain-like superfamily protein
GEO sample: GSM1925517
Assay: DAP-seq on native, methylated leaf genomic DNA
Peaks: 4665
Target rule: peak summit from 1,000 bp upstream to 200 bp downstream of the gene start

Genes with a peak near their start (1598):
AAC2, AAE18, AAE2, AAE5, AATP1, ABCF1, ABCG30, ABCG42, ABCG43, ABCG8, ABCI18, ABP1, ABS2, ACA7, ACAT2, ACHT1, ACHT4, ACHT5, ACO3, ACP4, ACS4, ACS6, ACT9, ACX1, ACX2,
ACX3, ACX4, ACX5, ADF2, AGL41, AGL85, AGL95, AGP30, AGP9, AK-HSDH II, AK-LYS1, AL4, ALATS, ALB1, ALDH2B7, ALY3, AMT1;1, AMY3, ANK, AOC2, APC6, APE2, APG10, APK4, APL4,
APO1, ARA1, ARL, ARP9, ARR3, ASD1, AT-HF, AT1G01170, AT1G01180, AT1G01225, AT1G01490, AT1G01880, AT1G01890, AT1G02380, AT1G02540, AT1G02550, AT1G02610, AT1G02620, AT1G02890, AT1G02952, AT1G03220, AT1G03320, AT1G03560, AT1G03720, AT1G03920,
AT1G04470, AT1G04555, AT1G05150, AT1G05291, AT1G05310, AT1G05770, AT1G05780, AT1G06148, AT1G06420, AT1G06650, AT1G07040, AT1G07135, AT1G07210, AT1G07220, AT1G07700, AT1G07750, AT1G07850, AT1G07985, AT1G08180, AT1G08900, AT1G09130, AT1G09330, AT1G09580, AT1G10340, AT1G10586,
AT1G10740, AT1G12310, AT1G12320, AT1G12440, AT1G13448, AT1G13460, AT1G13609, AT1G13650, AT1G13810, AT1G14200, AT1G14205, AT1G14210, AT1G14240, AT1G14260, AT1G14518, AT1G14686, AT1G14755, AT1G15002, AT1G15010, AT1G15015, AT1G15045, AT1G15290, AT1G15470, AT1G16040, AT1G16450,
AT1G17030, AT1G17147, AT1G17665, AT1G18485, AT1G18720, AT1G18780, AT1G18990, AT1G19230, AT1G19397, AT1G19530, AT1G19660, AT1G19720, AT1G19740, AT1G19835, AT1G20030, AT1G20300, AT1G20735, AT1G21500, AT1G21580, AT1G21610, AT1G21780, AT1G22120, AT1G22510, AT1G23050, AT1G23149,
AT1G23150, AT1G23230, AT1G23390, AT1G23600, AT1G24440, AT1G26160, AT1G26410, AT1G26580, AT1G26620, AT1G26762, AT1G26800, AT1G26815, AT1G26930, AT1G27008, AT1G27020, AT1G27050, AT1G27270, AT1G27930, AT1G28090, AT1G29070, AT1G29250, AT1G29480, AT1G29640, AT1G30475, AT1G30720,
AT1G30925, AT1G31835, AT1G31870, AT1G32172, AT1G32375, AT1G32630, AT1G32970, AT1G33050, AT1G33080, AT1G33475, AT1G33700, AT1G34070, AT1G34150, AT1G35614, AT1G36150, AT1G36350, AT1G42960, AT1G43171, AT1G47410, AT1G47497, AT1G47730, AT1G47740, AT1G48200, AT1G48490, AT1G48780,
AT1G49180, AT1G49260, AT1G49290, AT1G49460, AT1G49650, AT1G50040, AT1G50060, AT1G50080, AT1G50270, AT1G50659, AT1G51120, AT1G51130, AT1G51400, AT1G51480, AT1G52100, AT1G52220, AT1G52810, AT1G52820, AT1G53010, AT1G53163, AT1G53550, AT1G54410, AT1G54420, AT1G54440, AT1G55152,
AT1G55170, AT1G55960, AT1G57775, AT1G59800, AT1G60000, AT1G60750, AT1G60913, AT1G61430, AT1G61460, AT1G62290, AT1G62760, AT1G62780, AT1G63105, AT1G63210, AT1G63295, AT1G63550, AT1G63610, AT1G63790, AT1G64490, AT1G64561, AT1G64610, AT1G64870, AT1G65230, AT1G66220, AT1G66300,
AT1G66500, AT1G67590, AT1G67680, AT1G67865, AT1G68140, AT1G68580, AT1G69090, AT1G69485, AT1G69610, AT1G69860, AT1G70780, AT1G70782, AT1G72060, AT1G72570, AT1G72640, AT1G72645, AT1G72820, AT1G73710, AT1G74150, AT1G74470, AT1G74490, AT1G74830, AT1G75360, AT1G75460, AT1G75590,
AT1G76110, AT1G76290, AT1G76600, AT1G77145, AT1G77700, AT1G78010, AT1G78060, AT1G78450, AT1G78760, AT1G78830, AT1G78880, AT1G78882, AT1G78890, AT1G79060, AT1G79130, AT1G80630, AT1G80640, AT1G80950, AT1G80960, AT1G80970, AT2G01023, AT2G01330, AT2G01580, AT2G01720, AT2G02103,
AT2G02590, AT2G02840, AT2G03460, AT2G03550, AT2G03750, AT2G03933, AT2G04190, AT2G04570, AT2G04790, AT2G04830, AT2G04865, AT2G04900, AT2G05310, AT2G05330, AT2G05510, AT2G05645, AT2G06906, AT2G07290, AT2G08986, AT2G09388, AT2G09838, AT2G10975, AT2G11778, AT2G13290, AT2G13450,
AT2G14045, AT2G15029, AT2G15740, AT2G15880, AT2G16019, AT2G16020, AT2G16050, AT2G16225, AT2G16380, AT2G16980, AT2G17033, AT2G17830, AT2G17880, AT2G20170, AT2G21185, AT2G21350, AT2G22030, AT2G22050, AT2G22200, AT2G22482, AT2G22650, AT2G22790, AT2G22821, AT2G23093, AT2G23970,
AT2G24240, AT2G24545, AT2G24550, AT2G25400, AT2G25410, AT2G25780, AT2G25890, AT2G25964, AT2G26030, AT2G26450, AT2G28426, AT2G28680, AT2G29340, AT2G30530, AT2G30740, AT2G30990, AT2G31035, AT2G31141, AT2G31150, AT2G31218, AT2G31220, AT2G31820, AT2G31990, AT2G32020, AT2G32295,
AT2G32470, AT2G32500, AT2G32550, AT2G33051, AT2G33160, AT2G33200, AT2G33255, AT2G33640, AT2G33793, AT2G33830, AT2G33930, AT2G33940, AT2G34000, AT2G34185, AT2G34315, AT2G34840, AT2G35080, AT2G35090, AT2G35170, AT2G35390, AT2G35410, AT2G35680, AT2G36500, AT2G36916, AT2G37035,
AT2G37370, AT2G37470, AT2G37478, AT2G37480, AT2G37510, AT2G37750, AT2G37900, AT2G37960, AT2G38510, AT2G38690, AT2G38870, AT2G39000, AT2G39170, AT2G39410, AT2G40004, AT2G40110, AT2G40113, AT2G40240, AT2G40530, AT2G40560, AT2G40570, AT2G40910, AT2G41120, AT2G41130, AT2G41250,
AT2G41790, AT2G41840, AT2G42240, AT2G42955, AT2G43030, AT2G43320, AT2G43440, AT2G43880, AT2G44120, AT2G44730, AT2G44735, AT2G45610, AT2G45810, AT2G46550, AT2G47120, AT3G01311, AT3G01313, AT3G01316, AT3G01800, AT3G01960, AT3G02560, AT3G02750, AT3G03776, AT3G04000, AT3G04184,
AT3G04525, AT3G04721, AT3G05100, AT3G05150, AT3G05165, AT3G05620, AT3G05625, AT3G05741, AT3G05746, AT3G06070, AT3G06868, AT3G07030, AT3G07070, AT3G07260, AT3G07273, AT3G07310, AT3G07540, AT3G07660, AT3G07670, AT3G08610, AT3G08620, AT3G09020, AT3G09032, AT3G09035, AT3G09160,
AT3G09162, AT3G09990, AT3G11773, AT3G11780, AT3G11800, AT3G12290, AT3G12460, AT3G12775, AT3G13350, AT3G13403, AT3G13404, AT3G13662, AT3G13672, AT3G13677, AT3G13700, AT3G14040, AT3G14140, AT3G14185, AT3G14190, AT3G14240, AT3G14430, AT3G14710, AT3G14910, AT3G14981, AT3G15180,
AT3G15351, AT3G15356, AT3G15440, AT3G15450, AT3G15530, AT3G15570, AT3G15578, AT3G15585, AT3G15630, AT3G15770, AT3G15930, AT3G16120, AT3G16220, AT3G16310, AT3G16370, AT3G17570, AT3G17770, AT3G17780, AT3G18170, AT3G18350, AT3G18420, AT3G18430, AT3G19360, AT3G19615, AT3G19660,
AT3G19663, AT3G19895, AT3G20260, AT3G20650, AT3G20655, AT3G20680, AT3G21460, AT3G22210, AT3G22430, AT3G23080, AT3G23270, AT3G23310, AT3G23450, AT3G23480, AT3G23970, AT3G24250, AT3G25120, AT3G25130, AT3G25290, AT3G25570, AT3G25572, AT3G25573, AT3G25790, AT3G25990, AT3G26480,
AT3G26510, AT3G26511, AT3G26610, AT3G26720, AT3G26750, AT3G26760, AT3G26855, AT3G27210, AT3G27835, AT3G27870, AT3G28040, AT3G28260, AT3G28450, AT3G28480, AT3G29240, AT3G29270, AT3G29410, AT3G29639, AT3G29800, AT3G30345, AT3G30390, AT3G30768, AT3G30769, AT3G30770, AT3G32180,
AT3G42380, AT3G42780, AT3G43240, AT3G43710, AT3G44713, AT3G44810, AT3G45242, AT3G45252, AT3G45410, AT3G45990, AT3G46080, AT3G46270, AT3G46300, AT3G46370, AT3G46750, AT3G47070, AT3G47160, AT3G47190, AT3G47510, AT3G47800, AT3G48185, AT3G48200, AT3G48640, AT3G48960, AT3G49160,
AT3G49307, AT3G49450, AT3G49950, AT3G50300, AT3G50540, AT3G50720, AT3G50730, AT3G51171, AT3G51250, AT3G51320, AT3G51325, AT3G52060, AT3G52070, AT3G52285, AT3G52680, AT3G53320, AT3G53330, AT3G53360, AT3G53550, AT3G55060, AT3G55070, AT3G55240, AT3G55485, AT3G56480, AT3G56920,
AT3G58030, AT3G58320, AT3G58390, AT3G59070, AT3G59230, AT3G59300, AT3G59340, AT3G59350, AT3G59480, AT3G59620, AT3G59730, AT3G59940, AT3G60210, AT3G60647, AT3G60897, AT3G61100, AT3G61105, AT3G61389, AT3G61390, AT3G61763, AT3G61920, AT3G61950, AT3G62010, AT3G62060, AT3G62422,
AT3G62540, AT3G62550, AT3G62570, AT3G62930, AT4G00234, AT4G00238, AT4G00305, AT4G00600, AT4G00695, AT4G00980, AT4G00985, AT4G01000, AT4G01040, AT4G01130, AT4G01310, AT4G01330, AT4G02180, AT4G02210, AT4G02220, AT4G03038, AT4G03370, AT4G03590, AT4G03728, AT4G04404, AT4G04790,
AT4G05070, AT4G05071, AT4G05220, AT4G05230, AT4G05470, AT4G05620, AT4G05631, AT4G06639, AT4G08160, AT4G08395, AT4G08790, AT4G09070, AT4G10080, AT4G10470, AT4G10480, AT4G10820, AT4G10870, AT4G10910, AT4G11290, AT4G11355, AT4G11910, AT4G11990, AT4G12090, AT4G12530, AT4G12590,
AT4G12810, AT4G12980, AT4G13220, AT4G13500, AT4G13575, AT4G13790, AT4G14165, AT4G14170, AT4G14260, AT4G14270, AT4G14272, AT4G14490, AT4G14500, AT4G14530, AT4G15020, AT4G15050, AT4G15545, AT4G15970, AT4G16024, AT4G16146, AT4G16220, AT4G16330, AT4G16355, AT4G16410, AT4G16790,
AT4G16840, AT4G17180, AT4G17250, AT4G17350, AT4G17486, AT4G17740, AT4G17940, AT4G18440, AT4G18950, AT4G18970, AT4G18975, AT4G19095, AT4G19890, AT4G20450, AT4G21110, AT4G21215, AT4G21445, AT4G21920, AT4G22520, AT4G22635, AT4G22750, AT4G22820, AT4G23590, AT4G23930, AT4G24420,
AT4G24974, AT4G25690, AT4G25692, AT4G25940, AT4G26288, AT4G26365, AT4G26540, AT4G26920, AT4G27130, AT4G27450, AT4G27700, AT4G27885, AT4G27890, AT4G28080, AT4G28230, AT4G28290, AT4G28430, AT4G28670, AT4G29050, AT4G29654, AT4G30000, AT4G30020, AT4G30050, AT4G30170, AT4G30490,
AT4G30680, AT4G30690, AT4G30910, AT4G31040, AT4G31050, AT4G31330, AT4G31355, AT4G31510, AT4G31620, AT4G32060, AT4G32470, AT4G32765, AT4G33110, AT4G33120, AT4G33500, AT4G34920, AT4G35130, AT4G35725, AT4G35730, AT4G35750, AT4G36000, AT4G36230, AT4G36390, AT4G36530, AT4G36790,
AT4G36820, AT4G36988, AT4G37190, AT4G38060, AT4G38370, AT4G38490, AT4G39040, AT4G39580, AT4G39600, AT4G39675, AT5G01015, AT5G01140, AT5G02000, AT5G02021, AT5G02070, AT5G02160, AT5G02650, AT5G03180, AT5G03310, AT5G03560, AT5G03580, AT5G03590, AT5G04070, AT5G04680, AT5G04860,
AT5G04920, AT5G05200, AT5G05965, AT5G06370, AT5G06380, AT5G06440, AT5G06560, AT5G06670, AT5G06770, AT5G06810, AT5G08400, AT5G08520, AT5G08580, AT5G09445, AT5G09655, AT5G09710, AT5G09711, AT5G10110, AT5G10120, AT5G10340, AT5G10350, AT5G10950, AT5G11020, AT5G11280, AT5G11480,
AT5G11560, AT5G11720, AT5G11880, AT5G11900, AT5G12110, AT5G13825, AT5G14110, AT5G14510, AT5G15140, AT5G15175, AT5G15280, AT5G16375, AT5G16410, AT5G16420, AT5G16650, AT5G16680, AT5G16960, AT5G17090, AT5G17500, AT5G17650, AT5G17960, AT5G18940, AT5G19190, AT5G19270, AT5G19300,
AT5G19700, AT5G19950, AT5G20030, AT5G20160, AT5G20180, AT5G20225, AT5G20860, AT5G21222, AT5G21940, AT5G22080, AT5G22520, AT5G22720, AT5G22990, AT5G23340, AT5G23405, AT5G24210, AT5G24260, AT5G24370, AT5G24460, AT5G24480, AT5G24490, AT5G24570, AT5G24735, AT5G24890, AT5G25290,
AT5G25754, AT5G25840, AT5G26620, AT5G26800, AT5G27390, AT5G27770, AT5G27830, AT5G27850, AT5G27920, AT5G27967, AT5G28237, AT5G28500, AT5G28520, AT5G29560, AT5G29624, AT5G33300, AT5G34882, AT5G35480, AT5G35930, AT5G36930, AT5G37540, AT5G38290, AT5G38440, AT5G38510, AT5G38850,
AT5G38940, AT5G39080, AT5G39980, AT5G40460, AT5G40570, AT5G41750, AT5G42200, AT5G42223, AT5G42470, AT5G43490, AT5G43520, AT5G43830, AT5G44080, AT5G44306, AT5G44375, AT5G44380, AT5G44660, AT5G44680, AT5G44830, AT5G45520, AT5G45660, AT5G46040, AT5G46550, AT5G46560, AT5G46600,
AT5G46770, AT5G47900, AT5G48590, AT5G49120, AT5G49320, AT5G49448, AT5G49600, AT5G49710, AT5G50310, AT5G50340, AT5G50345, AT5G50360, AT5G50361, AT5G50801, AT5G51030, AT5G51105, AT5G51680, AT5G51910, AT5G52090, AT5G52130, AT5G52780, AT5G52880, AT5G52890, AT5G53635, AT5G53710,
AT5G53720, AT5G53730, AT5G53750, AT5G53840, AT5G53905, AT5G54215, AT5G54540, AT5G54890, AT5G55570, AT5G55660, AT5G55690, AT5G55830, AT5G55970, AT5G56040, AT5G56100, AT5G56200, AT5G56400, AT5G56700, AT5G56865, AT5G57181, AT5G57400, AT5G57970, AT5G58090, AT5G58100, AT5G58330,
AT5G58340, AT5G58375, AT5G58720, AT5G58784, AT5G58787, AT5G59080, AT5G60142, AT5G60270, AT5G60400, AT5G60680, AT5G61290, AT5G61300, AT5G61350, AT5G61540, AT5G61590, AT5G62340, AT5G62650, AT5G62750, AT5G62760, AT5G62770, AT5G62960, AT5G63190, AT5G63250, AT5G63260, AT5G63480,
AT5G63520, AT5G63740, AT5G64180, AT5G64270, AT5G64395, AT5G64400, AT5G64460, AT5G65120, AT5G65205, AT5G65207, AT5G65360, AT5G65370, AT5G65570, AT5G65660, AT5G65910, AT5G66430, AT5G66520, AT5G66590, AT5G66940, AT5G67488, AT5G67510, AT5MAT, ATB' ALPHA, ATG8E, ATL15,
ATL9, ATMAK3, ATMDAR2, ATPC1, ATPMEPCRB, ATS2, ATSTE24, ATTRX4, AUR2, AXR4, BAM1, BAS, BBC1, BBX14, BBX21, BBX27, BBX28, BCB, BEE2, BEH1, BGAL10, BGAL7, BGAL8, BGLU16, BGLU36,
BGLU45, bHLH38, BIP1, BLH6, BMY3, BPG2, BPM4, BRX-LIKE3, BT2, BT4, BT5, BUB3.1, BUB3.2, bZIP1, bZIP3, BZIP53, bZIP7, CA1, CAMBP25, CAMS1, CAO, CAT1, CAT2, CB5-E, CBF1,
CBF2, CCC1, CCL, CCR4, CCT, CDC27a, CDG1, CHL, CHUP1, CID3, CID6, CID9, CIPK13, CIPK17, ckl4, CKS, CLE2, CLE3, CLO4, CLS, CML30, CP29, CPN60B, CPR1, CPSF100,
CPUORF47, CRB, CRK, CRK34, CRLK1, CRR1, CRR3, CRU3, CSLA14, CSLB02, CSLB04, CSLG2, CSY1, CSY2, cwINV4, CYCD4;2, CYCP4;3, CYP38, CYP705A32, CYP706A5, CYP707A2, CYP709B3, CYP71, CYP71B12, CYP71B2,
CYP71B3, CYP79A2, CYP79F1, CYP96A15, CYP96A8, D6PKL2, DCI1, DCL4, DEG3, DELTA-TIP, DET3, DIN11, DIN9, DIP2, DIS1, DIS2, DiT2.2, DJ1C, DL1B, DML2, DOT3, DRIP2, DRT112, ECI1, ECIP1,
ECR1, ECT4, EDA12, EDA24, EDA3, EDE1, EFE, EIF2, EIF3G2, ELP2, EMB1006, EMB1865, EMB2024, emb2726, EMB3114, EMB3137, EPR1, ERD14, ERD15, ERF1-3, ERF73, ESC, ESL1, ETR1, EXLB1,
FAS2, FBA5, FBA6, FBA7, FBP, Fes1C, FPS1, FRO6, FSD1, FTSH11, FTSH12, FtsHi1, FUT11, FZL, G1, G18F, G6PD1, GA20OX4, GALK, GAMMA CA3, GAT1_2.1, GATB, GAUT9, GBF1, GBF2,
GDH1, GHS1, GLL22, GLR2.4, GLTP1, GLX2-1, GMI1, GolS10, GolS5, GPAT1, GPX1, GRF1, GRF2, GRIK1, GRP-3, GRP23, GSR2, GSTF5, GSTU10, GSTU2, GT-1, GT13, GulLO3, GUN1, GUS1,
GXM3, HB16, HB30, HB31, HB32, HDT4, HFR1, HMG1, HMGB2, HSF4, HSFA6A, HVA22E, HVA22G, HXK1, ICME-LIKE1, IMP4, IMPA-2, IMPA-8, INT1, INT4, INV-E, IQD28, IQD3, IRE1A, IREG2,
J11, J8, JAL22, JMJ14, KAPP, KAT5, KELP, KING1, KNAT1, KT1, KU70, KUF1, LBD5, LCR21, LCR24, LCR44, LCR56, LCR8, LDL3, LEA, LHCB2.2, LHCB4.1, LHCB4.2, LHCB4.3, LHCB5,
LHT2, LIP2, LON2, LON3, LOS1, LOX2, LQY1, LRS1, LST8-2, LTO1, LTP2, LUP1, M10, MAP2A, MAP70-5, MAPKKK21, MAPKKK6, MCCB, MEB1, MED19A, MEE12, MEE14, MEE27, MEE4, MEE51,
MEF21, MEF22, MEO, MGT5, MGT6, MIOX2, MIOX4, MIR156a, MIR156c, MIR159b, MIR169a, MIR391, MIR852, MIR861, MIR865, MIR869, ML4, MLP31, MLP329, MLP43, MOT1, MPK17, MPK19, MPK20, MRL7-L,
MRU1, MSRA5, mtLPD1, MYB104, MYB24, MYB27, MYB48, MYB73, MYBL2, NAC046, NAC089, NAC102, NAS3, NATA1, NF-YB3, NF-YC1, NF-YC10, NF-YC4, NF-YC5, NF-YC7, NFS1, NFXL2, NHL12, NHO1, NIT2,
NOV, NRPB7, NRT1.8, NSH3, NTRA, NUDT11, NUDT21, NYC1, OEP16-3, OXS3, PAB1, PAL4, PAM68, PAT2, PBP1, PCME, PDE312, PDE334, PDE340, PDF1.2, PDF1.3, PDF1.4, PDH-E1 ALPHA, PDK, PFA-DSP3,
PFK6, PGLP2, PHB1, PHT1;9, PHT4;3, PHT4;6, PI4K GAMMA 4, PIF3, PIF4, PIL6, PIP2B, PIRL5, PKT3, PLDALPHA1, PLIM2a, PLPB, PnsB4, PnsL1, POR, PORA, PP2-A13, PPa4, PPC2, PR4, PRA1.F4,
PrfB3, PRK, PRP3, PRP40A, PRPL35, PRSL1, PRX52, PSAD-1, PSAH2, PSAL, PSAN, PSB27, PSB28, PSBO1, PSBQ-2, PSBR, PSBTN, PSBX, PSD, PSD2, PSK6, PSRP2, PSRP4, PSRP5, PTAC13,
PTAC6, PUB8, PUM15, PUM24, PUP1, PUP6, PUT4, QRT1, QSOX1, RABA6a, RABB1C, RABG3E, RABH1e, RBCS1A, RBCS2B, RBCS3B, RBK2, RBL, RBOHD, RBP1, RCA, RD21A, RD28, REN1, RH1,
RHS8, RL2, RL5, RLM1, RLP27, RMA1, RMA3, ROC3, ROP2, ROPGAP3, ROS4, RP1, RPA2, RPL12-B, RPL15, RPS17, RRA3, RS27A, RSH2, RSH3, RTFL10, RTL1, RUG3, RUP1, SAMC2,
SAR1, SBP1, SBTI1.1, SCPL13, SCPL27, scpl30, scpl33, SCPL7, SCRL20, SCRL5, SCRL6, SDC, SDG20, SDHAF2, SEN1, SESA1, SESA5, SHH2, SHV2, SIS, SKIP1, SKIP2, SKOR, SmD3, SNG1,
SNL3, SNRK2.1, SNRK2.10, SOUL-1, SPC98, SPL14, SPP1, SSR16, STOMAGEN, STP2, STP4, STY2, SUC1, SUC9, SUVH9, SUVR5, SWEET8, TAF12, TAS1B, TBL12, TBL7, TCH4, TES, TET8, TGA9,
THA2, THY-1, TIM17-1, TIP2;2, TLP-3, TLP1, TLP9, TO1, TOC75-III, TOM40, TOM7-2, TOP1ALPHA, TPPH, TPS2, TPS8, TPX2, TRB2, TRFL7, TRN2, TSD2, UBP1, UGT71B6, UGT71C4, UGT73D1, UGT88A1,
UMAMIT19, UMAMIT6, UPB1, UPL5, UTR1, VPS2.2, WIH2, WIN1, WNK7, WRKY20, WRKY46, WRKY75, WTF1, XEG113, XID, XRN4, YAB3, YLS8, YSL5, YUC2, YUC6, ZF2, ZIP8
